Organism: Homo sapiens
Source: Enrichr library Rare Diseases AutoRIF ARCHS4 Predictions
Set type: genes associated with a disease
Resource: https://amp.pharm.mssm.edu/geneshot/

Genes (200):
SCAP TFE3 LAMB2 TAB3 PNPLA2 SLC47A1 TJP2 SRCAP KHNYN IL6ST MAN2C1 RARRES2 NRK TMBIM1 TNS2 KCNQ1 INPPL1 TBC1D9B SEPTIN9 SRC SREBF2 SRRM2 CEBPB RHOB FBRS
PFKFB3 POR C7 MYO9B ABCD1 TMEM259 HPGD INF2 CYP11A1 GASK1B C11orf96 PPP1R12C CIMIP2B MAP3K5 CYP17A1 TMEM94 SPSB1 ACSS2 SEMA4G ZC3H12A SREBF1 TNS1 C2CD2 NR1H4 MERTK
MGRN1 SEMA3B BRPF3 ARHGEF11 GAA DVL3 INHA COBLL1 FDX1 LRP1 FOXO4 PC TNXA TAOK2 UPF1 TMEM37 CYP21A2 H6PD C3orf36 PLEKHM2 BAG6 MINK1 ERF FGFR4 RUSF1
SELENOP ELK1 LDLR TNRC18 C2 SULT2A1 SERPINA5 CLUH PTPN23 FREM2 GATA6 PEG3 MLLT6 KCNK3 RHOU SLC8B1 TPCN1 PGAP6 SLC6A6 ATP1A1 NUMA1 CLCN7 NPC1 PDXK CYP11B1
NCOR2 SLC39A14 ACADVL C4B SLC40A1 ZC3H7B FLVCR2 DNM2 NPLOC4 HTT SBNO2 OGFR LAMP1 SLC12A7 TMEM63B SLC4A2 PTPRH MYO7A MAFK KMT2B DHCR24 ERGIC1 PCNX3 CIC APOE
PIM3 LRP5 ST3GAL4 AVPR1A MAPKAPK2 LSS FOXP4 SUPT6H SERPINF1 MRO TGOLN2 ADIPOR2 RREB1 MC2R NECTIN2 SLC38A10 LZTS2 REXO1 LENG8 PLCB3 RAB20 FOSL2 KDM5C ZSWIM8 FCGRT
TOM1 GNS EPHX1 ARHGEF10L HSD3B2 MGAT1 SLC26A1 KIAA2013 TNS3 NAGLU PLXNB2 ALDH3A2 MOGS SLC23A2 AGFG2 FURIN NR5A1 GRAMD1A INTS1 CTDSP1 RP11-958N24.1 RBM47 AOX1 TGFBR3 RRBP1
C4A FDXR GAK TBC1D2B TBX3 OBSL1 PHRF1 LYVE1 STAR TMEM127 DOT1L BCL3 HS6ST1 OSGIN1 SLC12A4 SCARB1 C1orf115 SYMPK ATXN2L NUCB1 PRR12 GRAMD1B ATRN ACIN1 WDR81

Gene list: Dosage-sensitive sex reversal
